Organism: Homo sapiens
Source: miEAA, GO Annotations indirect mature

microRNAs (247):
hsa-let-7b-5p hsa-let-7c-3p hsa-let-7e-5p hsa-miR-1-3p hsa-miR-101-3p hsa-miR-103a-3p hsa-miR-106a-5p hsa-miR-106b-5p hsa-miR-1207-5p hsa-miR-122-5p hsa-miR-1229-3p hsa-miR-122b-5p hsa-miR-124-3p hsa-miR-1249-5p hsa-miR-1252-5p hsa-miR-125b-5p hsa-miR-128-3p hsa-miR-1287-5p hsa-miR-129-5p hsa-miR-1301-3p hsa-miR-1305 hsa-miR-1306-5p hsa-miR-130b-5p hsa-miR-132-3p hsa-miR-1321
hsa-miR-1323 hsa-miR-133a-3p hsa-miR-133a-5p hsa-miR-134-5p hsa-miR-138-5p hsa-miR-139-3p hsa-miR-142-3p hsa-miR-145-5p hsa-miR-1468-3p hsa-miR-1470 hsa-miR-149-3p hsa-miR-151a-5p hsa-miR-151b hsa-miR-155-5p hsa-miR-15a-5p hsa-miR-15b-5p hsa-miR-16-5p hsa-miR-17-3p hsa-miR-17-5p hsa-miR-181a-5p hsa-miR-181b-5p hsa-miR-181c-5p hsa-miR-181d-5p hsa-miR-1827 hsa-miR-183-5p
hsa-miR-186-5p hsa-miR-18a-3p hsa-miR-18a-5p hsa-miR-18b-5p hsa-miR-190a-5p hsa-miR-190b-5p hsa-miR-193b-3p hsa-miR-195-5p hsa-miR-196a-5p hsa-miR-199a-3p hsa-miR-200b-3p hsa-miR-200c-3p hsa-miR-203a-3p hsa-miR-204-5p hsa-miR-20a-5p hsa-miR-20b-3p hsa-miR-20b-5p hsa-miR-21-5p hsa-miR-2114-3p hsa-miR-216b-3p hsa-miR-224-5p hsa-miR-24-3p hsa-miR-26b-5p hsa-miR-30a-3p hsa-miR-30a-5p
hsa-miR-30c-5p hsa-miR-3121-3p hsa-miR-3135b hsa-miR-3137 hsa-miR-3148 hsa-miR-3150b-3p hsa-miR-3152-3p hsa-miR-3173-3p hsa-miR-3175 hsa-miR-3177-5p hsa-miR-3183 hsa-miR-3198 hsa-miR-32-5p hsa-miR-320a-3p hsa-miR-335-5p hsa-miR-340-3p hsa-miR-34a-5p hsa-miR-3529-3p hsa-miR-3605-3p hsa-miR-3609 hsa-miR-3611 hsa-miR-3613-3p hsa-miR-3674 hsa-miR-3686 hsa-miR-3688-5p
hsa-miR-3689d hsa-miR-3691-3p hsa-miR-376a-3p hsa-miR-378a-3p hsa-miR-381-5p hsa-miR-3925-5p hsa-miR-3927-3p hsa-miR-424-5p hsa-miR-4257 hsa-miR-4262 hsa-miR-4270 hsa-miR-4272 hsa-miR-4280 hsa-miR-4287 hsa-miR-429 hsa-miR-4309 hsa-miR-4310 hsa-miR-4316 hsa-miR-432-5p hsa-miR-4328 hsa-miR-4426 hsa-miR-4428 hsa-miR-4441 hsa-miR-4469 hsa-miR-4470
hsa-miR-4490 hsa-miR-4501 hsa-miR-4533 hsa-miR-4647 hsa-miR-4650-3p hsa-miR-4651 hsa-miR-4652-3p hsa-miR-4662b hsa-miR-4667-3p hsa-miR-4668-5p hsa-miR-4670-3p hsa-miR-4685-3p hsa-miR-4688 hsa-miR-4693-3p hsa-miR-4694-5p hsa-miR-4698 hsa-miR-4709-3p hsa-miR-4710 hsa-miR-4712-3p hsa-miR-4723-3p hsa-miR-4724-5p hsa-miR-4728-5p hsa-miR-4735-3p hsa-miR-4739 hsa-miR-4743-3p
hsa-miR-4747-5p hsa-miR-4750-3p hsa-miR-4753-3p hsa-miR-4756-3p hsa-miR-4756-5p hsa-miR-4763-3p hsa-miR-4774-5p hsa-miR-4778-3p hsa-miR-4779 hsa-miR-4784 hsa-miR-4796-3p hsa-miR-4797-5p hsa-miR-486-3p hsa-miR-497-3p hsa-miR-497-5p hsa-miR-4999-3p hsa-miR-506-3p hsa-miR-5192 hsa-miR-5193 hsa-miR-5195-5p hsa-miR-5196-5p hsa-miR-519a-3p hsa-miR-519b-3p hsa-miR-519c-3p hsa-miR-519d-3p
hsa-miR-520d-5p hsa-miR-520g-3p hsa-miR-520h hsa-miR-524-5p hsa-miR-526b-3p hsa-miR-544a hsa-miR-548a-3p hsa-miR-548ah-5p hsa-miR-548aj-5p hsa-miR-548ar-3p hsa-miR-548aw hsa-miR-548az-3p hsa-miR-548e-3p hsa-miR-548e-5p hsa-miR-548f-3p hsa-miR-548f-5p hsa-miR-548g-3p hsa-miR-548g-5p hsa-miR-548m hsa-miR-548o-3p hsa-miR-548x-5p hsa-miR-5581-3p hsa-miR-5586-3p hsa-miR-5681b hsa-miR-5689
hsa-miR-576-3p hsa-miR-608 hsa-miR-6124 hsa-miR-6131 hsa-miR-6134 hsa-miR-615-3p hsa-miR-6165 hsa-miR-6721-5p hsa-miR-6731-5p hsa-miR-6743-5p hsa-miR-6754-5p hsa-miR-6769b-3p hsa-miR-6785-5p hsa-miR-6797-5p hsa-miR-6809-5p hsa-miR-6813-3p hsa-miR-6814-5p hsa-miR-6823-3p hsa-miR-6831-5p hsa-miR-6838-5p hsa-miR-6846-3p hsa-miR-6847-5p hsa-miR-6851-5p hsa-miR-6859-3p hsa-miR-6867-3p
hsa-miR-6872-3p hsa-miR-6875-3p hsa-miR-6880-5p hsa-miR-6883-5p hsa-miR-6888-5p hsa-miR-6891-5p hsa-miR-7-5p hsa-miR-7111-3p hsa-miR-7113-3p hsa-miR-7157-5p hsa-miR-7845-5p hsa-miR-7854-3p hsa-miR-7978 hsa-miR-8063 hsa-miR-8085 hsa-miR-875-3p hsa-miR-877-3p hsa-miR-9-5p hsa-miR-922 hsa-miR-93-5p hsa-miR-944 hsa-miR-9500

microRNA set: intermediate filament organization (GO:0045109)
